Transcription factor: Fosl2 (fos-like antigen 2)
Species: Mus musculus
Database: TransmiR v3, ChIP-seq

Level 1: binding at a predicted promoter (194):
mmu-mir-6407, mmu-mir-6948, mmu-mir-532, mmu-mir-330, mmu-mir-7050, mmu-mir-138-2, mmu-mir-7226, mmu-mir-874, mmu-mir-2861, mmu-mir-12181, mmu-mir-99b, mmu-mir-5129, mmu-mir-5131, mmu-mir-6412, mmu-mir-7038, mmu-mir-7006, mmu-mir-5103, mmu-mir-7678, mmu-mir-6951, mmu-mir-6996, mmu-mir-6236, mmu-mir-125a, mmu-mir-7656, mmu-mir-7084, mmu-mir-103-1,
mmu-mir-671, mmu-mir-1898, mmu-mir-7011, mmu-mir-101c, mmu-mir-6977, mmu-mir-6981, mmu-mir-6898, mmu-mir-12196, mmu-mir-7077, mmu-mir-7078, mmu-mir-7666, mmu-mir-7063, mmu-mir-30e, mmu-mir-1943, mmu-mir-1966, mmu-mir-6376, mmu-mir-5135, mmu-mir-6361, mmu-mir-5104b, mmu-mir-7022, mmu-mir-6925, mmu-mir-132, mmu-mir-1271, mmu-mir-128-1, mmu-mir-3093,
mmu-mir-6927, mmu-mir-362, mmu-mir-125b-1, mmu-mir-1941, mmu-mir-5124a, mmu-mir-5046, mmu-mir-34a, mmu-mir-6910, mmu-mir-6961, mmu-mir-6417, mmu-mir-3547, mmu-mir-7087, mmu-mir-7001, mmu-mir-7659, mmu-mir-501, mmu-mir-7017, mmu-mir-7233, mmu-mir-706, mmu-mir-3100, mmu-mir-12195, mmu-mir-6915, mmu-mir-6990, mmu-mir-6926, mmu-mir-1962, mmu-mir-8113,
mmu-mir-12198, mmu-mir-7074, mmu-mir-129-1, mmu-mir-12180, mmu-mir-12188, mmu-mir-449a, mmu-mir-9b-1, mmu-mir-214, mmu-mir-1942, mmu-mir-12183, mmu-mir-1843a, mmu-mir-5625, mmu-mir-151, mmu-mir-500, mmu-mir-698, mmu-mir-6377, mmu-mir-721, mmu-mir-6988, mmu-mir-504, mmu-mir-7054, mmu-mir-5617, mmu-mir-188, mmu-mir-6932, mmu-mir-6938, mmu-mir-692-1,
mmu-mir-6976, mmu-let-7e, mmu-mir-5624, mmu-mir-7652, mmu-mir-8095, mmu-mir-129b, mmu-mir-100, mmu-mir-199a-2, mmu-mir-7671, mmu-mir-3473e, mmu-mir-28a, mmu-mir-5101, mmu-mir-802, mmu-mir-6420, mmu-mir-1668, mmu-mir-7119, mmu-mir-6374, mmu-mir-7681, mmu-mir-6974, mmu-mir-7653, mmu-mir-8119, mmu-mir-1934, mmu-mir-128-2, mmu-mir-6402, mmu-mir-449c,
mmu-mir-6391, mmu-mir-6909, mmu-let-7a-2, mmu-mir-12201, mmu-mir-6919, mmu-mir-8115, mmu-mir-31, mmu-mir-6360, mmu-mir-6914, mmu-mir-7059, mmu-mir-135b, mmu-mir-6982, mmu-mir-449b, mmu-mir-1945, mmu-mir-6957, mmu-mir-1927, mmu-mir-5620, mmu-mir-29c, mmu-mir-7688, mmu-mir-6907, mmu-mir-9769, mmu-mir-7116, mmu-mir-7047, mmu-mir-7665, mmu-mir-1963,
mmu-mir-7687, mmu-mir-7235, mmu-mir-7086, mmu-mir-196a-1, mmu-mir-709, mmu-mir-1970c, mmu-mir-491, mmu-mir-139, mmu-mir-326, mmu-mir-12178, mmu-mir-680-1, mmu-mir-125b-2, mmu-mir-30c-1, mmu-mir-6398, mmu-mir-6896, mmu-mir-6387, mmu-mir-6546, mmu-mir-103-2, mmu-mir-684-2, mmu-mir-3960, mmu-mir-212, mmu-mir-6920, mmu-mir-22, mmu-mir-7031, mmu-mir-3081,
mmu-mir-1893, mmu-mir-12197, mmu-mir-29b-2, mmu-mir-12191, mmu-mir-1948, mmu-mir-7029, mmu-mir-7030, mmu-mir-7220, mmu-mir-3473g, mmu-mir-7081, mmu-mir-6928, mmu-mir-7040, mmu-mir-6980, mmu-mir-342, mmu-mir-5113, mmu-mir-9-1, mmu-mir-3075, mmu-mir-7079, mmu-mir-1946b

Level 2: binding at a promoter supported by high-throughput data (38):
mmu-mir-1192, mmu-mir-146a, mmu-mir-155, mmu-mir-182, mmu-mir-183, mmu-mir-1929, mmu-mir-1938, mmu-mir-1956, mmu-mir-199a-1, mmu-mir-21a, mmu-mir-29a, mmu-mir-29b-1, mmu-mir-3088, mmu-mir-3109, mmu-mir-324, mmu-mir-33, mmu-mir-5615-2, mmu-mir-5616, mmu-mir-5619, mmu-mir-6371, mmu-mir-6392, mmu-mir-6537, mmu-mir-6541, mmu-mir-664, mmu-mir-6917,
mmu-mir-6921, mmu-mir-6922, mmu-mir-6963, mmu-mir-6970, mmu-mir-6971, mmu-mir-7014, mmu-mir-702, mmu-mir-7048, mmu-mir-7058, mmu-mir-7649, mmu-mir-7683, mmu-mir-8098, mmu-mir-96
